RQC complex
Rattus norvegicus, Gene Ontology annotations

A multiprotein complex that forms a stable complex with large ribosomal subunits (60S in eukaryotes and 50S in prokaryotes) containing stalled polypeptides and triggers their degradation (ribosomal quality control). In budding yeast, this complex includes Cdc48p, Rkr1p, Tae2p, Rqc1p, Npl4p and Ufd1p proteins.

Identifier: GO:1990112
Synonyms: ribosome quality control complex; ribosome-bound quality control complex
Parent terms: is a protein-containing complex
Aspect: cellular component
Evidence codes: IBA biological aspect of ancestor; IEA electronic annotation; ISO sequence orthology

Genes annotated directly (4):
- AABR07064719.2: part of, IBA; IEA
- Ltn1 (listerin E3 ubiquitin protein ligase 1): part of, IEA; IBA; ISO
- Nemf (nuclear export mediator factor): part of, ISO
- Tcf25 (TCF25 ribosome quality control complex subunit): part of, IBA; ISO
